Pathway: MicroRNA (miRNA) biogenesis
Species: Rattus norvegicus
Database: Reactome, Enrichment Map gene sets
Identifier: R-RNO-203927.1
Note: members projected from human orthologs

Genes (7):
Ago3, Ago1, Prkra, Tarbp2, Dicer1, Ago2, Ago4
